N-acetylgalactosamine-4-sulfatases (NAG4S)
Drosophila melanogaster, FlyBase gene groups

Identifier: FBgg0002099
Parent terms: subgroup of Sulfuric ester hydrolases (SEHYD)

Members (4):
CG32191 CG7402 CG7408 CG8646
